Organism: Homo sapiens
Source: ChEA3 tissue library, lymphatic
Content: genes co-expressed with the factor in samples of this tissue

Co-expressed genes (300):
LA16C-60H5.7, CTNNAL1, RP11-146E13.5, RP11-578F21.6, RP5-874C20.8, PFN4, RP11-730G20.2, INMT-MINDY4, TH, RP11-497J7.2, FGF16, RASGEF1C, S100A6, VCP, LXN, MYL2, ZNF833P, EPO, DEFB124, ARPC4-TTLL3, PGC, PABPN1L, AMPD1, SPMIP6, RP11-296A16.1,
ATP5MF-PTCD1, IGHV5-51, FRMPD4, AQP11, GLYATL2, ASIP, TMEM59, TDRD7, TRAV16, IGLV8-61, PRELID2, CFAP46, FABP4, SLN, NHEJ1, ZFP37, RNF25, NAE1, PTPRN, CTD-2369P2.10, SYN1, EXT2, TRIM63, ZNF35, S100A9,
MCF2, LRRC23, DNAAF11, KCNK2, HS3ST2, WASHC3, TM9SF3, HFM1, MKX, NEK11, B3GALNT2, PDIA6, TEX264, EBF3, ZNF823, METTL9, LYG1, OPTN, BIVM-ERCC5, CD81, RPS16, SPA17, GET3, PACSIN3, PCYT1B,
CRELD2, PPP1R3F, FXYD6-FXYD2, PRMT1, AC007192.4, FAIM2, UBE2M, ADGRB3, CNGB1, LRRC24, THYN1, RP11-343C2.11, SEPTIN3, C11orf52, RNF130, IRX6, EIF2B3, CHURC1-FNTB, PMF1-BGLAP, MFGE8, SEC23A, PRPH, UNC45B, MAP1LC3C, GFAP,
TNNI1, SLC4A1AP, XPNPEP2, EFHB, TDRD3, RP11-762I7.5, VASP, RALBP1, PPIB, KCNQ4, SPAG4, MTA2, SPATA18, RAB2A, FXR2, MON1A, OSMR, EVC2, C7, PSME1, NOS2, C3, SPIN2A, MAP7D1, CABYR,
FKBP7, ACOXL, TOR1AIP1, MYF6, BEGAIN, IL20RA, TREM2, CAST, LGALS12, RP3-369A17.6, ZNF530, UBE3C, NRBP1, AC002985.3, TRAV8-2, DYRK4, DALRD3, PNPLA4, DHX40, ACTN2, TMCO6, RPL28, FANCE, NOX4, ACLY,
ZNF34, SMG8, RANGAP1, BST2, ZNF572, RP1-130H16.18, ZNF143, TNNT2, AUP1, INTS10, ATRIP, MSANTD3-TMEFF1, HACE1, FCN3, SLC44A3, ZFP91-CNTF, MISO1, FUBP3, TFPT, NRAP, UROD, GFI1B, HYAL3, C8orf58, TMIGD3,
ZNF45, TRDN, TRAF3IP2, CANX, PSD, LIX1L, TDRD10, TMEM87A, NOP10, PRDX5, FBXO8, ASB9, DRC10, NTHL1, EIF1, GSTP1, PTPRS, RARRES2, MRPS22, DBH, ARMC9, HPGDS, INTS8, SLC4A3, RTF2,
PTHLH, XIRP2, SUPT20H, ZNF74, DCTN2, BCCIP, TOM1L1, ZFP30, ACTR5, AGMO, KLHL30, COX7A2, GOLGA5, NMB, UQCRC1, SDCBP, GAL3ST1, CLPB, FUBP1, PALM2AKAP2, CHD4, STRN3, HCN2, ZFYVE21, NFRKB,
KRABD3, TSLIG2, CSDE1, RNF167, NUP88, RRBP1, ENOX1, TCFL5, GRIP1, TYROBP, RP11-1012A1.4, NPM2, UMPS, KIF3C, C5orf34, MAP3K3, MPP2, ZNF622, ETFDH, ZNF282, PTPRA, PLCG1, TRAPPC13, ATOX1, GOSR2,
SCFD2, CCDC47, TFAP2E, TMBIM6, PTS, USP39, SGSM3, PRPF4, AMPH, GRIN2C, ANKZF1, C1orf50, THOC5, B4GALNT4, PRIMPOL, WDR19, TRIM9, LAYN, GRIK5, NCAPH2, PNPLA6, UQCR10, DERL1, ZNF569, TMEM255A,
INTS9, DCTN1, SLC25A12, C6orf141, SORCS1, ALKBH3, CRACDL, SLC6A9, IFT27, TMED1, RXFP1, MTIF3, SH3GL1P3, MED24, NSMCE2, P3H3, FRRS1, MRPL17, PAM, CORO2B, ZFPM2, EML1, CTHRC1, DOLPP1, TNNT1

Transcription factor: ZSCAN20 (zinc finger and SCAN domain containing 20)
